Organism: Sus scrofa
Source: Gene Ontology annotations
Aspect: molecular function
Evidence codes: IBA biological aspect of ancestor; IEA electronic annotation

Genes annotated directly (3):
- AMPD1: enables, IEA
- AMPD2: enables, IEA; IBA
- AMPD3: enables, IEA; IBA

GO term: AMP deaminase activity
Catalysis of the reaction: AMP + H2O = IMP + NH4+.
Identifier: GO:0003876
Synonyms: adenylate deaminase reaction
Parent terms: is a adenosine-phosphate deaminase activity
